SH3 domain binding
Xenopus laevis, Gene Ontology annotations

Binding to a SH3 domain (Src homology 3) of a protein, small protein modules containing approximately 50 amino acid residues found in a great variety of intracellular or membrane-associated proteins.

Identifier: GO:0017124
Parent terms: is a protein domain specific binding
Aspect: molecular function
Evidence codes: IEA electronic annotation; ISS sequence or structural similarity

Genes annotated directly (1):
- evl.L (Enah/Vasp-like L homeolog): enables, IEA; ISS

Genes annotated directly: enables, IEA (6):
- vasp.L (vasodilator stimulated phosphoprotein L homeolog)
- sh3bp5l.L (SH3-binding domain protein 5 like homeolog)
- sh3bp5l.S (SH3-binding domain protein 5 like homeolog)
- evl.S (Enah/Vasp-like S homeolog)
- sh3bp5.L (SH3-domain binding protein 5 L homeolog)
- sh3bp5.S (SH3-domain binding protein 5 S homeolog)
